Shy-Drager Syndrome
Rattus norvegicus, Rat Genome Database disease ontology annotations

A progressive neurodegenerative condition of the central and autonomic nervous systems characterized by atrophy of the preganglionic lateral horn neurons of the thoracic spinal cord. This disease is generally considered a clinical variant of MULTIPLE SYSTEM ATROPHY. Affected individuals present in the fifth or sixth decade with ORTHOSTASIS and bladder dysfunction; and later develop FECAL INCONTINENCE; anhidrosis; ATAXIA; IMPOTENCE; and alterations of tone suggestive of basal ganglia dysfunction. (From Adams et al., Principles of Neurology, 6th ed, p536)

Identifier: DOID:9002322
Synonyms: dysautonomia-orthostatic hypotension syndrome; dysautonomia-orthostatic hypotension syndromes; Dysautonomic Orthostatic Hypotension; Idiopathic Orthostatic Hypotension, Shy Drager Type; progressive autonomic failure; progressive autonomic failures
Parent terms: is a multiple system atrophy; is a Hypotension
Evidence codes: ISO sequence orthology

Genes annotated directly (2):
- Avp (arginine vasopressin): ISO from CTD PMID:6850280
- Mapt (microtubule-associated protein tau): ISO from ClinVar PMID:25741868
